Relations of Homo sapiens MT-ND1 in curated interaction databases, through Pathway Commons

MT-ND1 interacts with ACAD9 (BioGRID) [PMID 32877691]; APLNR (IntAct/BioGRID) [PMID 28514442, 33961781]; BARD1 (BioGRID) [PMID 22990118]; BRCA1 (BioGRID) [PMID 22990118]; BTN2A1 (IntAct/BioGRID) [PMID 26186194, 28514442, 33961781]; CACNG6 (BioGRID) [PMID 33961781]; CDC42 (BioGRID) [PMID 31871319]; CLPP (IntAct/BioGRID) [PMID 26058080]; CRELD1 (BioGRID) [PMID 33961781]; DHDDS (BioGRID/HPRD) [PMID 15110773]; DNAJC30 (BioGRID) [PMID 33961781]; ECSIT (IntAct/BioGRID) [PMID 26186194, 28514442]; EDNRA (IntAct/BioGRID) [PMID 26186194, 28514442]; FAT1 (BioGRID) [PMID 28129444]; GATD3 (BioGRID) [PMID 32877691]; GCGR (BioGRID) [PMID 33961781]; HSCB (IntAct/BioGRID) [PMID 28380382]; KCNK1 (BioGRID) [PMID 33961781]; KLK5 (IntAct/BioGRID) [PMID 26186194, 28514442, 33961781]; KLK8 (IntAct/BioGRID) [PMID 26186194, 28514442, 33961781]; LIG4 (BioGRID) [PMID 22990118]; LPAR1 (BioGRID) [PMID 26186194, 33961781]; LPAR6 (IntAct/BioGRID) [PMID 26186194, 28514442]; MAGEA8 (BioGRID) [PMID 33961781]; MEOX2 (BioGRID) [PMID 16335786].
MT-ND1 interacts with MSH5 (BioGRID) [PMID 33961781]; MT-ND4 (IntAct) [PMID 19688755]; NAMPT (IntAct/BioGRID) [PMID 18486613]; NDUFA1 (BioGRID) [PMID 33961781]; NDUFA10 (IntAct) [PMID 19688755]; NDUFA11 (IntAct) [PMID 19688755]; NDUFA12 (IntAct/BioGRID) [PMID 19688755, 24344204]; NDUFA13 (IntAct/BioGRID) [PMID 19688755, 33961781]; NDUFA2 (IntAct) [PMID 19688755]; NDUFA4 (IntAct) [PMID 19688755]; NDUFA5 (IntAct) [PMID 19688755]; NDUFA6 (IntAct) [PMID 12611891, 19688755]; NDUFA7 (IntAct/BioGRID) [PMID 19688755, 33961781]; NDUFA8 (IntAct/BioGRID) [PMID 19688755, 26186194, 28514442, 33961781]; NDUFA9 (IntAct) [PMID 19688755]; NDUFAF1 (IntAct) [PMID 17557076]; NDUFB10 (IntAct) [PMID 19688755]; NDUFB11 (IntAct/BioGRID) [PMID 19688755, 28514442, 33961781]; NDUFB3 (IntAct/BioGRID) [PMID 19688755, 33961781]; NDUFB5 (IntAct/BioGRID) [PMID 19688755, 33961781]; NDUFB7 (IntAct/BioGRID) [PMID 19688755, 33961781]; NDUFB8 (IntAct) [PMID 19688755]; NDUFB9 (IntAct) [PMID 19688755]; NDUFC2 (IntAct) [PMID 19688755]; NDUFS1 (IntAct/BioGRID) [PMID 19688755, 26344197].
MT-ND1 interacts with NDUFS2 (IntAct) [PMID 19688755]; NDUFS3 (IntAct/BioGRID) [PMID 19688755, 24344204, 26186194, 26344197, 28514442, 33961781]; NDUFS4 (IntAct/BioGRID) [PMID 19688755, 24344204]; NDUFS5 (IntAct/BioGRID) [PMID 19688755, 24344204, 33961781]; NDUFS6 (IntAct/BioGRID) [PMID 19688755, 28514442, 33961781]; NDUFS7 (IntAct/HPRD) [PMID 11418099, 19688755]; NDUFS8 (IntAct) [PMID 19688755]; NDUFV1 (IntAct/BioGRID) [PMID 19688755, 24344204]; NDUFV2 (IntAct/BioGRID) [PMID 19688755, 26344197, 33961781]; NDUFV3 (IntAct/BioGRID) [PMID 19688755, 33961781]; NR2C2 (BioGRID) [PMID 30463901]; P2RY12 (IntAct/BioGRID) [PMID 26186194, 28514442]; P2RY8 (IntAct/BioGRID) [PMID 26186194, 28514442]; PARK7 (BioGRID) [PMID 18626009, 19822128]; PAXIP1 (BioGRID) [PMID 22990118]; PMEL (IntAct/BioGRID) [PMID 28514442, 33961781]; PTH1R (BioGRID) [PMID 33961781]; RHOJ (BioGRID) [PMID 31871319]; RPL13A (BioGRID) [PMID 21988832]; RPL6 (BioGRID) [PMID 21988832]; SIRPA (BioGRID) [PMID 19299420]; SLC11A2 (BioGRID) [PMID 33961781]; SLC22A4 (BioGRID) [PMID 33961781]; SLC26A6 (BioGRID) [PMID 33961781]; SLC31A2 (BioGRID) [PMID 33961781].
MT-ND1 interacts with SPAG6 (BioGRID) [PMID 33961781]; SYVN1 (BioGRID) [PMID 31056421]; TACR1 (IntAct/BioGRID) [PMID 28514442]; TIMMDC1 (IntAct/BioGRID) [PMID 24344204]; TMEM70 (BioGRID) [PMID 32877691]; TMEM72 (BioGRID) [PMID 33961781]; TNFSF11 (IntAct/BioGRID) [PMID 26186194, 28514442, 33961781]; TRIM25 (BioGRID) [PMID 29117863]; TSC1 (IntAct/BioGRID) [PMID 21653829]; TST (BioGRID/HPRD) [PMID 6402020]; VSIG4 (IntAct/BioGRID) [PMID 26186194, 28514442, 33961781].
MT-ND1 is affected by FAD (IntAct) [PMID 14681455, 16756485, 16828051, 24344204, 30030361]; FMN(3-) (IntAct) [PMID 14681455, 16756485, 16828051, 24344204, 30030361]; Fe2S2 iron-sulfur cluster (IntAct) [PMID 14681455, 16756485, 16828051, 24344204, 30030361]; Fe4S4 iron-sulfur cluster (IntAct) [PMID 14681455, 16756485, 16828051, 24344204, 30030361]; iron-sulfur cluster (IntAct) [PMID 14681455, 16756485, 16828051, 24344204, 30030361].
MT-ND1 is in a complex with ECSIT (CORUM) [PMID 17344420]; MT-CO2 (CORUM) [PMID 17344420]; MT-ND2 (IntAct/CORUM) [PMID 12611891, 14681455, 15317750, 16756485, 16828051, 17557076 and 2 more]; MT-ND3 (IntAct/CORUM) [PMID 12611891, 14681455, 15317750, 16756485, 16828051, 17557076 and 2 more]; MT-ND4 (IntAct) [PMID 14681455, 16756485, 16828051, 24344204, 30030361]; MT-ND4L (IntAct/CORUM) [PMID 12611891, 14681455, 15317750, 16756485, 16828051, 24344204 and 1 more]; MT-ND5 (IntAct/CORUM) [PMID 12611891, 14681455, 16756485, 16828051, 24344204, 30030361]; MT-ND6 (IntAct/CORUM) [PMID 12611891, 14681455, 15317750, 16756485, 16828051, 24344204 and 1 more]; NDUFA1 (IntAct/CORUM) [PMID 12611891, 14681455, 15317750, 16756485, 16828051, 17344420 and 2 more]; NDUFA10 (IntAct/CORUM) [PMID 12611891, 14681455, 15317750, 16756485, 16828051, 24344204 and 1 more]; NDUFA11 (IntAct/CORUM) [PMID 12611891, 14681455, 16756485, 16828051, 24344204, 30030361]; NDUFA12 (IntAct/CORUM) [PMID 12611891, 14681455, 16756485, 16828051, 24344204, 30030361]; NDUFA13 (IntAct/CORUM) [PMID 12611891, 14681455, 16756485, 16828051, 24344204, 30030361]; NDUFA2 (IntAct/CORUM) [PMID 12611891, 12941961, 14681455, 16756485, 16828051, 24344204 and 1 more]; NDUFA3 (IntAct/CORUM) [PMID 12611891, 14681455, 15317750, 16756485, 16828051, 24344204 and 1 more]; NDUFA4 (CORUM) [PMID 12611891]; NDUFA5 (IntAct/CORUM) [PMID 12611891, 14681455, 16756485, 16828051, 24344204, 30030361]; NDUFA6 (IntAct/CORUM) [PMID 12611891, 12941961, 14681455, 15317750, 16756485, 16828051 and 3 more]; NDUFA7 (IntAct/CORUM) [PMID 12611891, 14681455, 16756485, 16828051, 24344204, 30030361]; NDUFA8 (IntAct/CORUM) [PMID 12611891, 14681455, 15317750, 16756485, 16828051, 24344204 and 1 more]; NDUFA9 (IntAct/CORUM) [PMID 12611891, 12941961, 14681455, 15317750, 16756485, 16828051 and 3 more]; NDUFAB1 (IntAct/CORUM) [PMID 12611891, 14681455, 16756485, 16828051, 24344204, 30030361]; NDUFAF1 (CORUM) [PMID 16218961, 17344420, 17557076]; NDUFB1 (IntAct/CORUM) [PMID 12611891, 14681455, 16756485, 16828051, 24344204, 30030361]; NDUFB10 (IntAct/CORUM) [PMID 12611891, 14681455, 16756485, 16828051, 24344204, 30030361].
MT-ND1 is in a complex with NDUFB11 (IntAct/CORUM) [PMID 12611891, 14681455, 16756485, 16828051, 24344204, 30030361]; NDUFB2 (IntAct/CORUM) [PMID 12611891, 14681455, 16756485, 16828051, 24344204, 30030361]; NDUFB3 (IntAct/CORUM) [PMID 12611891, 14681455, 16756485, 16828051, 24344204, 30030361]; NDUFB4 (IntAct/CORUM) [PMID 12611891, 14681455, 16756485, 16828051, 24344204, 30030361]; NDUFB5 (IntAct/CORUM) [PMID 12611891, 14681455, 16756485, 16828051, 24344204, 30030361]; NDUFB6 (IntAct/CORUM) [PMID 12611891, 12941961, 14681455, 16756485, 16828051, 17557076 and 2 more]; NDUFB7 (IntAct/CORUM) [PMID 12611891, 14681455, 16756485, 16828051, 24344204, 30030361]; NDUFB8 (IntAct/CORUM) [PMID 12611891, 14681455, 16756485, 16828051, 24344204, 30030361]; NDUFB9 (IntAct/CORUM) [PMID 12611891, 14681455, 16756485, 16828051, 24344204, 30030361]; NDUFC1 (IntAct/CORUM) [PMID 12611891, 14681455, 15317750, 16756485, 16828051, 24344204 and 1 more]; NDUFC2 (IntAct/CORUM) [PMID 12611891, 14681455, 16756485, 16828051, 24344204, 30030361]; NDUFS1 (IntAct/CORUM) [PMID 12611891, 14681455, 16756485, 16828051, 24344204, 30030361]; NDUFS2 (IntAct/CORUM) [PMID 12611891, 12941961, 14681455, 16756485, 16828051, 24344204 and 1 more]; NDUFS3 (IntAct/CORUM) [PMID 12611891, 12941961, 14681455, 16756485, 16828051, 17557076 and 2 more]; NDUFS4 (IntAct/CORUM) [PMID 12611891, 12941961, 14681455, 16756485, 16828051, 24344204 and 1 more]; NDUFS5 (IntAct/CORUM) [PMID 12611891, 12941961, 14681455, 15317750, 16756485, 16828051 and 2 more]; NDUFS6 (IntAct/CORUM) [PMID 12611891, 14681455, 16756485, 16828051, 24344204, 30030361]; NDUFS7 (IntAct/CORUM) [PMID 12611891, 12941961, 14681455, 16756485, 16828051, 17557076 and 2 more]; NDUFS8 (IntAct/CORUM) [PMID 12611891, 14681455, 16756485, 16828051, 24344204, 30030361]; NDUFV1 (IntAct/CORUM) [PMID 12611891, 14681455, 16756485, 16828051, 24344204, 30030361]; NDUFV2 (IntAct/CORUM) [PMID 12611891, 12941961, 14681455, 16756485, 16828051, 24344204 and 1 more]; NDUFV3 (IntAct/CORUM) [PMID 12611891, 14681455, 16756485, 16828051, 24344204, 30030361]; TRAF6 (CORUM) [PMID 17344420].